# ZFAND5

Organism: Homo sapiens
Source: miEAA, miRTarBase mature

microRNAs (30):
hsa-let-7e-5p, hsa-miR-10a-5p, hsa-miR-15b-5p, hsa-miR-18a-5p, hsa-miR-19a-3p, hsa-miR-19b-3p, hsa-miR-216b-5p, hsa-miR-222-3p, hsa-miR-30a-5p, hsa-miR-30b-5p, hsa-miR-30c-5p, hsa-miR-30d-5p, hsa-miR-30e-5p, hsa-miR-320a-3p, hsa-miR-4293, hsa-miR-4433a-3p, hsa-miR-4434, hsa-miR-4516, hsa-miR-4517, hsa-miR-4531, hsa-miR-455-5p, hsa-miR-4738-3p, hsa-miR-4742-3p, hsa-miR-4802-3p, hsa-miR-496,
hsa-miR-548g-3p, hsa-miR-5703, hsa-miR-7158-3p, hsa-miR-769-3p, hsa-miR-98-5p
